Cell type: Splat_388, allen brain
Species: Homo sapiens
Database: Human Reference Atlas ASCT+B tables
Located in: pons
Organ: allen brain
References: Siletti, Kimberly et al. 2022. "Transcriptomic diversity of cell types across the adult human brain." bioRxiv. https://doi.org/10.1101/2022.10.12.511898; https://doi.org/10.1101/2022.10.12.511898

Gene markers (3):
LAMA1, LINC01798, NPFFR2
